Hypogranulosis
Homo sapiens, Human Phenotype Ontology gene annotations

The height (thickness) of the stratum granulosum of the epidermis (granular layer) is below the lower limit of normal but the stratum granulosum is visible.

Identifier: HP:0025816
Synonyms: Diminished granular layer; Reduced granular layer
Parent terms: is a Abnormal epidermis stratum granulosum morphology

Genes with this phenotype in their diseases (1):
- SPINK5 (serine peptidase inhibitor Kazal type 5): Netherton syndrome (OMIM:256500, 2/2)
